diaphyseal medullary stenosis with malignant fibrous histiocytoma
Caenorhabditis elegans, Alliance of Genome Resources disease annotations

An osteochondrodysplasia that is characterized by pathologic fractures due to abnormal cortical growth and diaphyseal medullary stenosis and that has material basis in heterozygous mutation in the MTAP gene on chromosome 9p21.

Identifier: DOID:0080664
Synonyms: BDMF; bone dysplasia-medullary fibrosarcoma syndrome; bone dysplasia with malignant fibrous histiocytoma; bone dysplasia with medullary fibrosarcoma; diaphyseal medullary stenosis-bone malignancy syndrome; diaphyseal medullary stenosis-malignant fibrous histiocytoma syndrome
Parent terms: is a autosomal dominant disease; is a limb-girdle muscular dystrophy; is a osteochondrodysplasia; is a fibrous histiocytoma; is a Hereditary Neoplastic Syndromes
Evidence codes: IEA electronic annotation

Associated genes (1):
- B0228.7 (S-methyl-5'-thioadenosine phosphorylase): implicated via orthology, IEA based on MTAP (Hsa)
